Organism: Caenorhabditis elegans
Source: WormEnrichr library GO Biological Process AutoRIF
Set type: genes linked to the term through PubMed papers that mention both

Genes (46):
- chk-2 (Serine/threonine-protein kinase chk-2)
- ztf-8 (C2H2-type domain-containing protein)
- clk-2 (Telomere length regulation protein clk-2)
- lys-9 (Glycoside hydrolase family 25 protein)
- tank-1 (Poly)
- nsy-1 (Mitogen-activated protein kinase kinase kinase nsy-1;mitogen-activated protein kinase kinase kinase)
- rad-51 (DNA repair protein RAD51 homolog)
- duox-2 (NAD(P)H oxidase (H2O2-forming))
- daf-16 (Forkhead box protein O)
- let-70 (Ubiquitin-conjugating enzyme E2 2)
- mtl-1 (Metallothionein-1)
- ced-9 (Apoptosis regulator ced-9)
- fsn-1 (F-box/SPRY domain-containing protein 1)
- mev-1 (Succinate dehydrogenase cytochrome b560 subunit, mitochondrial)
- gla-3 (C3H1-type domain-containing protein)
- xpa-1 (XPA C-terminal domain-containing protein)
- mpk-1 (Mitogen-activated protein kinase mpk-1)
- lig-4 (DNA ligase IV)
- daf-2 (Insulin-like receptor subunit beta;Protein kinase domain-containing protein;receptor protein-tyrosine kinase)
- ndx-2 (Putative nudix hydrolase 2)
- cep-1 (Transcription factor cep-1)
- skn-1 (BZIP domain-containing protein;Protein skinhead-1)
- rad-54.L (DNA repair and recombination protein RAD54-like)
- jmjd-1.2 (JmjC domain-containing protein;Lysine-specific demethylase 7 homolog)
- rpm-1 (E3 ubiquitin-protein ligase rpm-1)
- hus-1 (Checkpoint protein)
- smo-1 (Small ubiquitin-related modifier)
- egl-1 (Programmed cell death activator egl-1)
- pmk-1 (Mitogen-activated protein kinase pmk-1)
- gld-1 (Female germline-specific tumor suppressor gld-1)
- let-60 (Ras protein let-60)
- lin-45 (Raf homolog serine/threonine-protein kinase)
- ndx-4 (Bis(5'-nucleosyl)-tetraphosphatase)
- fcd-2 (FANCD2)
- hal-3 (uncharacterized protein)
- exo-3 (DNA-(apurinic or apyrimidinic site) endonuclease;exodeoxyribonuclease III)
- sek-1 (Dual specificity mitogen-activated protein kinase kinase sek-1)
- dop-3 (Dopamine receptor 3)
- fem-3 (Sex-determination protein fem-3)
- ced-13 (uncharacterized protein)
- hsp-70 (Heat shock protein 70)
- apn-1 (Apurinic-apyrimidinic endonuclease)
- ndx-1 (Putative nudix hydrolase 1)
- rpoa-2 (DNA-directed RNA polymerase I subunit RPA2 homolog)
- bli-3 (Dual oxidase 1)
- jmjd-1.1 (JmjC domain-containing protein)

Gene set: signal transduction in response to DNA damage (GO:0042770)
